oxysterol binding
Saccharomyces cerevisiae S288C, Gene Ontology annotations

Binding to oxysterol, an oxidized form of cholesterol.

Identifier: GO:0008142
Parent terms: is a sterol binding
Aspect: molecular function
Evidence codes: IBA biological aspect of ancestor; IDA direct assay; IEA electronic annotation; IMP mutant phenotype; ISS sequence or structural similarity

Genes annotated directly (2):
- HES1 (oxysterol-binding protein related protein HES1): enables, IDA PMID:16408938; IBA; IEA; ISS PMID:11238399
- KES1 (oxysterol-binding protein KES1): enables, IMP PMID:16136145; IBA; IEA; ISS PMID:11238399
